Transcription factor: ZNF304 (zinc finger protein 304)
Species: Homo sapiens
Database: ChEA3 tissue library, hematopoietic
Content: genes co-expressed with the factor in samples of this tissue

Co-expressed genes (300):
PKMP3, RP11-259P15.4, RP11-180P8.4, MED14P1, RP1-321E8.4, CT47B1, CFL1P7, RP13-347D8.7, BPIFA4P, MLH3, IGHV3-22, TP53INP1, RP11-927P21.11, COL11A2, CTD-2583A14.9, PWP2, ATPAF1, WFS1, SERP2, DADB-127H9.10, B3GALT2, ENTPD4, GLS2, PHLPP1, RP11-734C14.2,
SMTNL1, TESK1, ZNF14, RP11-294C11.3, RP11-345K20.2, RP11-398J16.1, RP11-706O15.8, STBD1, CTD-2012B7.1, PPIAP23, NUTM2G, CTC-448F2.6, IGHVII-74-1, AC092580.1, DAMA-236L13.20, TRPV1, PHB1P6, MPRIPP1, AL358852.1, RANBP6, FUBP1, ZNF561, AGFG1, RP11-313H3.1, YPEL2,
DNAJB1P1, IL24, WDR20, TRAJ44, TRAV21, SLC16A6P1, DUXAP5, CTD-2616J11.15, TPD52L2, CELA1, SPINT3, GS1-115M3.4, ATP6V0E1P4, NIFKP3, BX255923.2, FASTKD5, RP11-539G18.1, ARMC10P1, IST1, NANP, RAB20, ALKBH3, CCDC92B, BTF3P12, BTF3P8,
LGALS3BP, U2AF1, RP11-388K12.3, SLC16A6, RPL23AP18, RP11-717K11.2, RRN3P2, AP5Z1, KATNAL1, KLF3, KRTAP3-1, ABT1, THAP2, CTNNBIP1, ADGRB3, RC3H1, NEMF, AC068657.2, RPL23AP27, ASCC3, HMGN2P30, PRSS30P, OR6R1P, RPL37P6, RP11-2G1.2,
RSPH14, ANKRD13B, GCNT4, HMBOX1, AP000350.10, RP11-439M15.1, MYOZ1, CYP26B1, AC024560.3, RP11-378J18.10, ACTR10, ARL14EPL, HMGN2P34, LMO7, CALY, RBPJ, AP000857.2, SPTBN1, SLC10A3, CTC-281F24.2, SLC25A1P5, IQCF1, SERPINI1, RLF, PDK1,
PI4K2B, NSMCE4A, STAG3L1, RPL26P30, PIP4K2B, AC005154.7, DPH7, AP000619.6, RP11-894J14.5, ZNF710, KRABD5, AGK, PEX10, TNS3, AC073264.6, SLC2A3P2, TRPV2, LYPD8, TAFA3, RBPMS, GTF2IP9, PPP1R35, OR13F1, AC079325.5, CD109,
TBC1D22A, CRYGS, TRIM69, CNTN5, TRPC2, MTR, RPSA2, CLEC16A, EPC1, ZNF680P1, KLHDC4, DYNLT3, VAPB, UNC93A, PPP6R3, EXOSC3, RP11-167P23.4, FAM156A, ARPC5L, NPM1P49, GLRA1, KIF25, ZNF624, RP1-37M3.8, OPALIN,
DMRT1, NUMB, SLC25A24, ZMPSTE24, RP11-641C17.1, ZNF521, CIAO2B, CDH5, CH17-184J24.1, MOB1A, ZBTB8OSP1, KRT8P51, TTLL2, FRMD4B, BRAF, TPTEP1, SIK3, PDK2, ABCC12, RTL10, RP4-580O19.2, RPS7P12, CSF2RBP1, TGFBR1, CALM2P2,
STARP1, CREBRF, RP11-178C3.6, TIE1, SRP9P1, TANK, UBE2HP1, RANBP10, ARRB1, CDH22, ENTPD6, EMC7, MRI1, DNAJB11, ZRSR2, MYSM1, EXOC4, SGCZ, CTD-2014N11.1, SLK, LUZP6, ARID3B, AC241585.1, MYH7B, ALDH7A1,
XXBAC-BPGBPG24O18.1, RP4-539M6.19, CNST, ALDOA, CLHC1, AIFM1, GCSAML, LY6G5B, TSLIG3A, AKIRIN1P1, AP1G2, RP11-124G5.1, EIF3M, INTS15, DMGDH, RP11-10L12.2, PRH1, MPDZ, RP1-21O18.3, LMX1B, PMF1, GTF3C4, RP5-837I24.1, ZACN, SH3GL1P1,
CUL4A, ZNF236, RMDN1, ZNF629, RP11-301G23.1, SLC35A3, CCNG2, IDH3B, FLCN, SKP1P3, STK4, HSD3B1, TRIM53BP, LDHBP2, PMPCA, CTD-3035D6.1, AUH, AC023283.1, FAM193A, SHISAL2B, RP11-534I8.1, RO60, SVBP, LNPEP, NUP153,
RGS20, AL049829.1, ADAM17, RP11-361F15.5, RNF123, FGF9, FOXJ3, INTS14, MTCO2P19, ZBED6, RFC1, HS3ST3B1, FOCAD, RPL39P18, NPM1P17, RP11-453E17.3, PAICSP5, OLA1, KLF2P2, SPECC1, CNOT4, DENND5A, GRK7, ERMN, BP-2189O9.2
